Organism: Candida dubliniensis CD36
Source: Gene Ontology annotations
Aspect: biological process
Evidence codes: IEA electronic annotation

Genes annotated directly (2):
- ESS1 (peptidylprolyl isomerase): acts upstream of or within, IEA
- TFG1 (transcription factor IIF subunit): acts upstream of or within, IEA

GO term: positive regulation of transcription elongation by RNA polymerase II
Any process that activates or increases the frequency, rate or extent of transcription elongation, the extension of an RNA molecule after transcription initiation and promoter clearance by the addition of ribonucleotides, catalyzed by RNA polymerase II.
Identifier: GO:0032968
Synonyms: positive regulation of RNA elongation from RNA polymerase II promoter; positive regulation of transcription elongation from RNA polymerase II promoter
Parent terms: is a positive regulation of DNA-templated transcription, elongation; is a regulation of transcription elongation by RNA polymerase II; is a positive regulation of transcription by RNA polymerase II
Regulates: positively regulates transcription elongation by RNA polymerase II
